# hsa-miR-4471

Organism: Homo sapiens
Source: Harmonizome dataset TargetScan Predicted Nonconserved microRNA Targets
Set type: microRNA
Association: target gene-microRNA associations predicted using nonconserved miRNA seed sequences
Measurement: association by computational motif search

Genes (367):
SCML2, COPS4, CDCA2, DNAJB4, TOMM6, ARPC2, GSTO2, TACR2, CCNI2, DHX40, FGF20, SLAMF8, PIGM, PRR20B, PRR20C, PRR20D, PRR20A, PRR20E, ITSN2, FFAR3, CIAO2B, SRRM4, PRDX2, CD3G, ATP5MK,
CHRNA9, RRP1B, ACSL5, B3GNT2, ANKRD44, CLCC1, KLF4, LILRA6, MRPL17, SKAP1, SLC6A2, C9orf57, TMEM62, DNAJC6, PTPRC, B3GALT5, ZFTA, ESYT3, GLOD4, PARVB, HECTD4, DISC1, RELN, BEST4, GNS,
ANKRD10, CLPTM1L, ATRAID, XPO5, GATM, RCN2, ADGRF5, RBP4, DEDD, FEM1C, IRS1, SIRT4, SLC16A14, NLRP8, SHPK, ME1, PADI3, ZFAND1, PRCD, ESRRG, FAM180B, NDUFAF4, FBXL12, WDHD1, TRIP6,
TRIM17, NUSAP1, SMC1B, LAMC2, SLC25A53, TTC22, SF3B2, CDS2, BBS12, ACP3, IGSF3, MAP3K20, NDP, ADPGK, C22orf46P, CKAP5, KCNJ10, FBXO22, HECTD2, ZSCAN2, DAGLB, SLC5A9, GSTM2, PTPRCAP, EPB41L5,
LOC100130451, ZNF471, TPBG, C1orf116, GOLIM4, SPRR2B, ZNF287, EVA1A, HTR1F, GCN1, NSFL1C, LIN52, PADI2, PNP, FABP3, KCTD4, XKR9, TCF19, ARPC1B, PDGFRA, LCE3D, METTL8, GPC4, JADE2, CNTN4,
SPRR2E, ARFGAP2, CDH6, FCRL6, CFAP418, CLEC17A, VCL, VMA22, RUBCN, TUBE1, C3orf22, SRRM2, SLC22A12, ERBB2, ZNF112, EOLA1, CPSF2, SERTAD3, TNFRSF13B, CORO7, KRT74, ZNF691, CNNM3, COL14A1, RET,
TNFAIP2, MYDGF, XCL1, CHMP7, NACC2, RBM4, LOC253044, APOL4, SFN, ZNF12, EMILIN3, GMFB, ZNF208, SERINC5, KCNC2, PLCB3, PMFBP1, KCP, PRDM16, EHD1, KRT16, ZP4, HAUS5, BRINP2, ZFHX2,
ZC3H14, MLPH, SPDYE3, C6orf62, SYT6, RANBP6, CLCN6, TBC1D25, EDC3, KCNMB2, L3MBTL2, DMAC2, PLIN1, ANTXR1, MYNN, OR4M2, MC2R, UBE2QL1, TCAP, SPDYE1, SPG7, DDO, PGS1, RBMX, C10orf71,
SPDYE5, CYTH2, SPDYE6, SH3BGRL2, AHR, OLFM3, CFAP65, CNR1, MYL9, IL12B, ELN, CD8B, EZH1, NXPH2, PDZD11, KRT6B, PDE4DIP, FAM199X, TUSC1, TRIM62, PLCXD1, PLXNB2, NR3C1, SRP9, WIPF1,
GPR161, CHST4, CTSK, CXADR, ZFC3H1, ZFYVE27, SYNPO, ZNF563, VPS26B, HDHD5, F7, SHOX2, ENDOU, MICU1, HORMAD2, ZNF280C, OAS3, LANCL1, SPOCK2, GABRB2, MEGF6, RUNX1T1, NETO1, UTRN, SERP1,
KCNK10, SPTBN1, AMPH, SLC16A2, CACNA1D, CDC20B, ERVV-1, STON1, PTPN18, LMO4, PI4KB, IMMP2L, PCDHA3, KLHDC7A, PCDHA2, NSUN7, PCDHAC2, PCDHA8, DYNC1I2, HHAT, PCDHAC1, RBPJL, ANKIB1, HPRT1, PCDHA13,
PCDHA12, PCDHA11, PCDHA10, HOXA1, PCDHA9, GIPC3, LYPD4, PCDHA5, PCDHA4, PCDHA7, PCDHA6, PCDHA1, IQGAP1, NBPF3, ZDHHC4, GNAS, IPO9, ADH7, LOC100132146, MIS18A, LIPH, PRKRA, HELZ, OSBP, VASH1,
ENTPD3, NUP62, ORMDL1, LAMP2, ZNF670, ATP8A1, SMAP1, ABCB10, UBE2Z, LGI3, C1orf216, MAT2A, ZNF623, ATP1B4, HMGA1, MPL, KRIT1, MSX2, CIMIP2B, COPZ1, DCC, SMIM14, LYSMD2, ETV3, MRPL22,
EPB41L4B, NCR3LG1, FGF11, LONP2, ABLIM1, TCF21, MBOAT1, ZNF711, ACVR2A, DHRS12, CHMP1A, PRMT6, KIF13B, THRA, SLC61A1, TMEM164, TTC28, GLRA3, MON2, F2, SLC35B2, C1orf198, SAP130, CHM, DVL3,
KDM4D, GOLGA6B, GOLGA6A, BTN3A2, LCE5A, GRIK2, EGFL6, RBM5, IL1RN, SCUBE3, ATP9B, VAT1, UBQLN3, MAK, TLE4, GNL3L, UBFD1

Link: http://www.targetscan.org/cgi-bin/targetscan/vert_70/targetscan.cgi?mirg=hsa-miR-4471
